Organism: Mus musculus
Source: PTMsigDB
Category: kinase substrate sites curated by PhosphoSitePlus

Substrates and sites (3):
- O88643: T109
- Prkaa1 (protein kinase, AMP-activated, alpha 1 catalytic subunit): S172; T183
- Stk11 (serine/threonine kinase 11): T336; T366

Kinase: LKB1/Stk11
